Organism: Homo sapiens
Source: KEA3, ARCHS4.coexp library
Content: genes co-expressed with the kinase across public RNA-seq samples

Co-expressed genes (300):
ACMSD, ADD2, ALAD, AMFR, AMZ2P1, ANGPT1, ANHX, ANKRD27, ANKRD28, ANKRD36C, APEX1, APOOL, ARHGAP15, ARHGEF6, ASH2L, ATP6V0A2, ATP8B4, B4GALT6, BCRP2, BCRP4, BEND4, BIRC7, BMP2K, BOLL, BTK,
C1QTNF4, CALN1, CAT, CBX3P6, CCDC169, CCDC171, CCDC69, CD164, CD200R1, CD300LF, CD34, CDCA7, CDCA7L, CDK15, CDRT4, CENPP, CERKL, CGGBP1, CLEC12B, CMA1, CMTM2, CPA3, CRYGD, CTSW, CYP4F29P,
CYP4F32P, CYSLTR2, CYTL1, DAZL, DCAF4L2, DDX3Y, DDX43, DHRS7, DMRT1, DNAH8, DOCK11, DPY19L2P3, DRC7, E2F5, EEF1G, EGFL7, EIF3E, EIF3L, ELMO1, EMID1, ENPP3, ENPP7P1, ENPP7P8, EPGN, EPS15,
ERG, ETV6, EXOC3L2, FAM117A, FAM124B, FAM170A, FAM219B, FAM30B, FAM30C, FES, FGD5, FLI1, FLT3, FOSB, FXNP1, FXYD5, FYTTD1, GATA2, GCSAML, GFI1, GNA15, GNPTAB, GOLGA8N, GPHA2, GPR143,
GRIK1, GTF2IP4, GUCY1A1, HAUS2, HDC, HELZ, HENMT1, HHEX, HIGD1AP15, HNRNPA1, HOXA7, HOXA9, HPGD, HPGDS, HSH2D, IFT27, IGHD2-15, IGHJ2P, IL18R1, IL23R, IL2RB, IL4I1, IL9R, INPP5D, INTS6L,
IQGAP2, ITGA4, ITGA9, KCNAB2, KCNQ5, KCTD16, KEL, KLRB1, KLRC1, KLRF2, KMT5B, KPNA4, KRT86, L3MBTL4, LDHAL6A, LIF, LMO2, LRRC37A4P, LRRC37BP1, LRRC70, LRRC75A, LUZP4, LXN, LYL1, LYPD4,
MACROH2A1, MAS1L, MATR3, MBTPS1, MPO, MS4A2, MSH2, MSRB3, MTMR9, MYB, MYCT1, NANOS3, NARS2, NCR2, NEK3, NKIRAS2, NKTR, NLRP9, NPR3, NRIP1, NRROS, NUP50, OCA2, OPN5, OR51AB1P,
P2RX1, PCM1, PCMTD2, PDCL, PDPN, PDZPH1P, PHACTR1, PHF20, PHF8, PIGP, PIGPP3, PIP5K1B, PIWIL1, PMEL, PPIP5K2, PPP4R1L, PRKACB, PROM1, PRSS29P, PRSS57, PTGDR, PTPN7, R3HCC1L, RAB37, RAB44,
RBM46, RCBTB1, RNF138, RNF144A, RNF168, RNF17, RORC, RPL3, RPL5, RPL9P8, RPLP0, RPN2, RPS3A, RPS4X, RPS6, RPSAP54, RUNX2, RYR3, SACM1L, SEPTIN6, SERPINB1, SH2D1B, SLC18A2, SLC25A36, SLC45A2,
SLC66A3, SLC6A1, SMARCC2, SNX19, SOCS2, SPANXN2, SPANXN5, SPATA4, SPATA8, SPIN1, SPINK2, SPN, SPTLC2, SRSF5, ST8SIA6, STAP1, STT3B, SYPL1, TAL1, TARBP1, TAS2R41, TBC1D32, TBC1D5, TDRD10, TDRD12,
TDRD3, TEC, TERF1P1, TESPA1, TEX15, TEX19, TM7SF3, TMEM116, TMEM245, TMEM38B, TMIGD2, TNFRSF18, TNFSF11, TNFSF13B, TP53TG3GP, TPD52L3, TPSAB1, TPSB2, TPSD1, TPT1, TPTE2P6, TRAV37, TRDC, TRIM33, TRPM1,
TSPAN32, TSPOAP1, TTC32, TULP2, TXK, TYRP1, UBA7, UBR5, ULK4P1, UNG, VAV3, VN1R87P, VWA5A, WFDC3, ZBTB44, ZEB2, ZFP36L2, ZMYM1, ZNF112, ZNF135, ZNF140, ZNF521, ZNF688, ZNHIT6, ZNRF1

Kinase: KIT (KIT proto-oncogene, receptor tyrosine kinase)
